Disease: familial focal epilepsy with variable foci 3
Species: Drosophila melanogaster
Database: Alliance of Genome Resources disease annotations
Description: A familial focal epilepsy with variable foci that has material basis in heterozygous mutation in the NPRL3 gene on chromosome 16p13.
Identifier: DOID:0081423
Synonyms: FFEVF3; NPRL3-related condition
Parent terms: is a familial focal epilepsy with variable foci
Evidence codes: IEA electronic annotation

Associated genes (1):
- Nprl3 (Nitrogen permease regulator-like 3): implicated, CEA (P{TRiP.HMC04072}unspecified) PMID:37071290; CEC (P{TRiP.HMC04072}unspecified) PMID:37071290 | implicated via orthology, IEA based on NPRL3 (Hsa)
